Cell type: blood vessel smooth muscle cell, lung
Species: Homo sapiens
Database: Human Reference Atlas ASCT+B tables
Located in: venous system smooth muscle; arterial system smooth muscle
Organ: lung

Gene markers (7):
- COL1A2 (collagen type I alpha 2 chain)
- DCN (decorin)
- HEY2 (hes related family bHLH transcription factor with YRPW motif 2)
- MFAP4 (microfibril associated protein 4)
- NOTCH3 (notch receptor 3)
- NTRK3 (neurotrophic receptor tyrosine kinase 3)
- PLN (phospholamban)
